extrinsic component of plasma membrane (GO:0019897)
Homo sapiens, miEAA, GO Annotations indirect mature

microRNAs (273):
hsa-miR-181a-5p, hsa-miR-6506-5p, hsa-miR-3920, hsa-miR-101-3p, hsa-miR-198, hsa-miR-3942-3p, hsa-miR-4753-5p, hsa-miR-6805-5p, hsa-miR-2467-5p, hsa-miR-205-5p, hsa-miR-875-3p, hsa-miR-485-5p, hsa-miR-26a-2-3p, hsa-miR-8070, hsa-miR-16-5p, hsa-miR-30a-5p, hsa-miR-5571-5p, hsa-miR-2355-5p, hsa-miR-1203, hsa-miR-6131, hsa-miR-6747-3p, hsa-miR-1972, hsa-miR-552-3p, hsa-miR-302e, hsa-miR-6768-3p,
hsa-miR-145-5p, hsa-miR-6512-3p, hsa-miR-629-5p, hsa-miR-8485, hsa-miR-6731-3p, hsa-miR-106a-5p, hsa-miR-331-3p, hsa-miR-4698, hsa-miR-373-3p, hsa-miR-7152-5p, hsa-miR-6883-5p, hsa-miR-183-5p, hsa-miR-10a-3p, hsa-miR-7151-3p, hsa-miR-6778-3p, hsa-miR-135a-5p, hsa-miR-149-3p, hsa-miR-6867-5p, hsa-miR-1276, hsa-miR-619-5p, hsa-miR-9-5p, hsa-miR-6839-3p, hsa-miR-4466, hsa-miR-1827, hsa-miR-372-5p,
hsa-miR-3650, hsa-miR-587, hsa-miR-6878-3p, hsa-miR-3529-3p, hsa-miR-490-3p, hsa-miR-6861-5p, hsa-miR-19a-3p, hsa-miR-372-3p, hsa-miR-30d-5p, hsa-miR-548as-3p, hsa-miR-6078, hsa-miR-6783-5p, hsa-miR-23b-3p, hsa-miR-95-5p, hsa-miR-302d-3p, hsa-miR-6860, hsa-miR-940, hsa-miR-20b-5p, hsa-miR-512-3p, hsa-miR-3187-5p, hsa-miR-509-3p, hsa-miR-6793-3p, hsa-miR-130b-3p, hsa-miR-371b-5p, hsa-miR-764,
hsa-miR-3975, hsa-miR-544b, hsa-miR-8063, hsa-miR-5692a, hsa-miR-221-3p, hsa-miR-4722-3p, hsa-miR-1913, hsa-miR-10b-3p, hsa-miR-6760-3p, hsa-miR-5682, hsa-miR-6776-3p, hsa-miR-4455, hsa-miR-218-1-3p, hsa-miR-6753-5p, hsa-miR-7851-3p, hsa-miR-622, hsa-miR-125a-5p, hsa-miR-675-5p, hsa-miR-1-3p, hsa-miR-216a-5p, hsa-miR-17-5p, hsa-miR-6884-5p, hsa-miR-6801-3p, hsa-miR-497-3p, hsa-miR-3152-3p,
hsa-miR-504-5p, hsa-miR-4643, hsa-miR-519d-3p, hsa-miR-149-5p, hsa-miR-93-5p, hsa-miR-335-5p, hsa-miR-6513-3p, hsa-miR-6817-3p, hsa-miR-889-5p, hsa-miR-6791-5p, hsa-miR-6744-3p, hsa-miR-6715b-3p, hsa-miR-155-5p, hsa-miR-216b-3p, hsa-miR-4763-3p, hsa-miR-5690, hsa-miR-7160-5p, hsa-miR-155-3p, hsa-miR-520g-3p, hsa-miR-616-5p, hsa-miR-15a-3p, hsa-miR-203a-3p, hsa-miR-3074-5p, hsa-miR-520c-3p, hsa-miR-29b-1-5p,
hsa-miR-548t-3p, hsa-miR-1225-3p, hsa-miR-92a-3p, hsa-miR-3671, hsa-miR-892c-5p, hsa-miR-6716-5p, hsa-miR-4485-5p, hsa-miR-148a-5p, hsa-miR-4731-5p, hsa-miR-555, hsa-miR-6890-3p, hsa-miR-195-5p, hsa-miR-3978, hsa-miR-7113-5p, hsa-miR-4486, hsa-miR-520a-3p, hsa-miR-29a-5p, hsa-miR-612, hsa-miR-21-5p, hsa-miR-6508-3p, hsa-miR-8066, hsa-miR-26a-1-3p, hsa-miR-128-3p, hsa-miR-329-3p, hsa-miR-371a-5p,
hsa-miR-4767, hsa-miR-24-3p, hsa-miR-665, hsa-miR-585-5p, hsa-miR-4757-5p, hsa-miR-106b-5p, hsa-miR-6722-3p, hsa-miR-500a-5p, hsa-miR-3929, hsa-miR-204-5p, hsa-miR-150-5p, hsa-miR-302a-3p, hsa-miR-129-5p, hsa-miR-466, hsa-miR-7112-3p, hsa-miR-30b-5p, hsa-miR-3188, hsa-miR-378a-5p, hsa-miR-6810-3p, hsa-miR-4327, hsa-miR-384, hsa-miR-6785-5p, hsa-miR-4728-5p, hsa-miR-550a-3p, hsa-miR-6727-3p,
hsa-miR-30c-5p, hsa-miR-192-5p, hsa-miR-212-3p, hsa-miR-520h, hsa-miR-377-3p, hsa-miR-4284, hsa-miR-4279, hsa-miR-7703, hsa-miR-520e-3p, hsa-miR-215-5p, hsa-miR-125b-5p, hsa-miR-375-3p, hsa-miR-4261, hsa-miR-3663-3p, hsa-miR-99a-5p, hsa-miR-1909-3p, hsa-miR-1234-3p, hsa-miR-5089-5p, hsa-miR-520d-3p, hsa-miR-5589-5p, hsa-miR-6813-3p, hsa-miR-3662, hsa-miR-526b-3p, hsa-miR-1911-3p, hsa-miR-6893-5p,
hsa-miR-186-3p, hsa-miR-1285-3p, hsa-miR-580-5p, hsa-miR-18a-3p, hsa-miR-6893-3p, hsa-miR-132-3p, hsa-miR-1207-5p, hsa-miR-6808-5p, hsa-miR-4726-5p, hsa-miR-3679-3p, hsa-miR-4292, hsa-miR-362-3p, hsa-miR-374a-5p, hsa-miR-520b-3p, hsa-miR-30e-5p, hsa-miR-4272, hsa-miR-7848-3p, hsa-miR-378g, hsa-miR-7162-3p, hsa-miR-3620-3p, hsa-miR-4308, hsa-miR-548ap-3p, hsa-miR-6759-3p, hsa-miR-302b-3p, hsa-miR-145-3p,
hsa-miR-4640-5p, hsa-miR-1224-3p, hsa-miR-498-5p, hsa-miR-6742-3p, hsa-miR-193b-3p, hsa-miR-3065-5p, hsa-miR-324-3p, hsa-miR-4746-3p, hsa-miR-548aa, hsa-miR-4789-3p, hsa-miR-4314, hsa-miR-328-3p, hsa-miR-211-3p, hsa-miR-628-5p, hsa-miR-574-5p, hsa-miR-26b-5p, hsa-miR-124-3p, hsa-miR-1304-3p, hsa-miR-302c-3p, hsa-miR-1208, hsa-miR-107, hsa-miR-212-5p, hsa-miR-4478, hsa-miR-4793-3p, hsa-miR-484,
hsa-miR-4649-3p, hsa-miR-5189-5p, hsa-miR-3685, hsa-miR-6826-3p, hsa-miR-7112-5p, hsa-miR-3663-5p, hsa-miR-1976, hsa-miR-568, hsa-miR-19b-3p, hsa-miR-7107-5p, hsa-miR-4772-3p, hsa-miR-7113-3p, hsa-miR-5100, hsa-miR-6720-5p, hsa-miR-888-5p, hsa-miR-370-3p, hsa-miR-1252-5p, hsa-miR-6721-5p, hsa-miR-373-5p, hsa-miR-20a-5p, hsa-miR-1281, hsa-miR-6816-3p, hsa-miR-15b-5p
